bone marrow disease
Mus musculus, Rat Genome Database disease ontology annotations

A hematopoietic system disease that is located in the bone marrow.

Identifier: DOID:4961
Synonyms: bone marrow diseases; bone marrow disorder
Parent terms: is a hematopoietic system disease
Child terms with annotated genes: myelodysplastic/myeloproliferative neoplasm (28); polycythemia (32); Bone Marrow Neoplasms (359); Bone Marrow Failure Disorders (162); Shwachman-Diamond Syndrome 2 (1)
Further genes annotated only to more specific terms: 468
Evidence codes: IMP mutant phenotype; ISO sequence orthology

Genes annotated directly (20):
- Fanca (Fanconi anemia, complementation group A): ISO from ClinVar PMID:15643609
- Tinf2 (Terf1 (TRF1)-interacting nuclear factor 2): ISO from CTD PMID:18252230
- Srp72 (signal recognition particle 72): ISO from ClinVar PMID:25741868
- Kras (Kras proto-oncogene, GTPase): ISO from ClinVar PMID:20147967
- Nuf2 (NUF2, NDC80 kinetochore complex component): ISO from ClinVar
- Mpl (Mpl proto-oncogene, thrombopoietin receptor): ISO from ClinVar PMID:14764528
- Zcchc8 (zinc finger, CCHC domain containing 8): ISO from ClinVar PMID:25741868
- Itgb2 (integrin beta 2): ISO from ClinVar PMID:10886250
- Ercc6l2 (excision repair cross-complementing rodent repair deficiency, complementation group 6 like 2): ISO from ClinVar PMID:25741868
- Dkc1 (dyskeratosis congenita 1, dyskerin): ISO from ClinVar
- Pola1 (polymerase (DNA directed), alpha 1): ISO from ClinVar PMID:25741868
- Ddx41 (DEAD box helicase 41): ISO from ClinVar PMID:25741868
- Tert (telomerase reverse transcriptase): ISO from ClinVar PMID:17785587
- Gstp1 (glutathione S-transferase, pi 1): susceptibility, ISO PMID:16995867
- Ttr (transthyretin): ISO from ClinVar PMID:10211412
- Abcc12 (ATP-binding cassette, sub-family C member 12): ISO from CTD PMID:18466103
- F10 (coagulation factor X): ISO from ClinVar PMID:12028042
- Nqo2 (N-ribosyldihydronicotinamide quinone reductase 2): ISO from CTD PMID:12351651
- Pot1a (protection of telomeres 1A): ISO from ClinVar PMID:25741868
- Dnmt3a (DNA methyltransferase 3A): IMP PMID:25416277
